flagella
Homo sapiens, Harmonizome dataset GeneRIF Biological Term Annotations

Set type: biological term
Association: gene-biological term associations from literature-supported statements describing functions of genes
Measurement: association by literature curation

Genes (13):
- ROPN1 (rhophilin associated tail protein 1)
- SUMO3 (small ubiquitin like modifier 3)
- BBS5 (Bardet-Biedl syndrome 5)
- SUMO1 (small ubiquitin like modifier 1)
- DAW1 (dynein assembly factor with WD repeats 1)
- SPAG9 (sperm associated antigen 9)
- TLR2 (toll like receptor 2)
- CFAP221 (cilia and flagella associated protein 221)
- PLK4 (polo like kinase 4)
- TLR5 (toll like receptor 5)
- SPEF1 (sperm flagellar and cilia associated 1)
- SUMO2 (small ubiquitin like modifier 2)
- TEKT1 (tektin 1)
